# L-phenylalanine biosynthetic process

Organism: Saccharomyces cerevisiae S288C
Source: Gene Ontology annotations
Aspect: biological process
Evidence codes: IBA biological aspect of ancestor; IEA electronic annotation; IGI genetic interaction; IMP mutant phenotype; RCA reviewed computational analysis

The chemical reactions and pathways resulting in the formation of L-phenylalanine, the L-enantiomer of 2-amino-3-phenylpropanoic acid, i.e. (2S)-2-amino-3-phenylpropanoic acid.

Genes annotated directly (4):
- ARO7 (chorismate mutase ARO7): involved in, IMP PMID:3027508; IEA; RCA
- ARO8 (bifunctional 2-aminoadipate transaminase/aromatic-amino-acid:2-oxoglutarate transaminase): involved in, IGI with ARO9 PMID:9491082; IEA; RCA
- PHA2 (prephenate dehydratase PHA2): involved in, IMP PMID:1532796; IEA; IBA; RCA
- ARO9 (aromatic-amino-acid:2-oxoglutarate transaminase): involved in, IGI with ARO8 PMID:9491082; RCA

Identifier: GO:0009094
Synonyms: L-phenylalanine anabolism; L-phenylalanine biosynthesis; L-phenylalanine formation; L-phenylalanine synthesis
Parent terms: is a aromatic amino acid biosynthetic process; is a erythrose 4-phosphate/phosphoenolpyruvate family amino acid biosynthetic process
